# prefrontal cortex

Organism: Homo sapiens
Source: Harmonizome dataset TISSUES Experimental Tissue Protein Expression Evidence Scores
Set type: tissue
Association: protein-tissue associations by integrating evidence from experimental studies
Measurement: association by data aggregation

The prefrontal cortex is the anterior part of the frontal lobes of the brain, lying in front of the motor and premotor areas. (BRENDA Tissue and Enzyme Source Ontology, BTO_0002807)

Genes (123):
- COXFA4 (cytochrome c oxidase associated subunit FA4)
- RTN3 (reticulon 3)
- PGAM4 (phosphoglycerate mutase family member 4)
- JUND (JunD proto-oncogene, AP-1 transcription factor subunit)
- CLU (clusterin)
- C1orf56 (chromosome 1 open reading frame 56)
- RPL41 (ribosomal protein L41)
- SEPTIN7 (septin 7)
- CSRP1 (cysteine and glycine rich protein 1)
- CRYAB (crystallin alpha B)
- RETSAT (retinol saturase)
- GJA1 (gap junction protein alpha 1)
- TMA7 (translation machinery associated 7 homolog)
- EEF2 (eukaryotic translation elongation factor 2)
- RTN4 (reticulon 4)
- SRP14 (signal recognition particle 14)
- MOAP1 (modulator of apoptosis 1)
- PLEKHB1 (pleckstrin homology domain containing B1)
- SNAP25 (synaptosome associated protein 25)
- RPL27A (ribosomal protein L27a)
- PGAM1 (phosphoglycerate mutase 1)
- SELENOW (selenoprotein W)
- EML6 (EMAP like 6)
- GFAP (glial fibrillary acidic protein)
- RPLP1 (ribosomal protein lateral stalk subunit P1)
- NUP210L (nucleoporin 210 like)
- NME7 (NME/NM23 family member 7)
- MATR3 (matrin 3)
- MDH1 (malate dehydrogenase 1)
- RPS13 (ribosomal protein S13)
- RPS11 (ribosomal protein S11)
- RPS15 (ribosomal protein S15)
- RPS27A (ribosomal protein S27a)
- TSPAN7 (tetraspanin 7)
- HSP90AA1 (heat shock protein 90 alpha family class A member 1)
- KIF5C (kinesin family member 5C)
- USP48 (ubiquitin specific peptidase 48)
- RPS6 (ribosomal protein S6)
- RPL27 (ribosomal protein L27)
- SLC1A3 (solute carrier family 1 member 3)
- CNP (2',3'-cyclic nucleotide 3' phosphodiesterase)
- PEA15 (proliferation and apoptosis adaptor protein 15)
- TPT1 (tumor protein, translationally-controlled 1)
- SATB1 (SATB homeobox 1)
- MT3 (metallothionein 3)
- GPM6B (glycoprotein M6B)
- GPM6A (glycoprotein M6A)
- RPS18 (ribosomal protein S18)
- EIF4A2 (eukaryotic translation initiation factor 4A2)
- CKB (creatine kinase B)
- TMSB4XP8 (TMSB4X pseudogene 8)
- HSP90AB1 (heat shock protein 90 alpha family class B member 1)
- STXBP1 (syntaxin binding protein 1)
- MORF4L2 (mortality factor 4 like 2)
- REC114 (REC114 meiotic recombination protein)
- BPHL (biphenyl hydrolase like)
- SPARCL1 (SPARC like 1)
- NGRN (neugrin, neurite outgrowth associated)
- FAM107A (family with sequence similarity 107 member A)
- CST3 (cystatin C)
- ALDOC (aldolase, fructose-bisphosphate C)
- TSC22D1 (TSC22 domain family member 1)
- CALM2 (calmodulin 2)
- SERPINI1 (serpin family I member 1)
- RSF1 (remodeling and spacing factor 1)
- DYNLL1 (dynein light chain LC8-type 1)
- RPL37A (ribosomal protein L37a)
- SOD1 (superoxide dismutase 1)
- RPS24 (ribosomal protein S24)
- RPS25 (ribosomal protein S25)
- RPS23 (ribosomal protein S23)
- RPS28 (ribosomal protein S28)
- RPS29 (ribosomal protein S29)
- TMSB4X (thymosin beta 4 X-linked)
- COX6A1 (cytochrome c oxidase subunit 6A1)
- SNX32 (sorting nexin 32)
- YWHAH (tyrosine 3-monooxygenase/tryptophan 5-monooxygenase activation protein eta)
- BASP1 (brain abundant membrane attached signal protein 1)
- CALM3 (calmodulin 3)
- CALM1 (calmodulin 1)
- PPP3CA (protein phosphatase 3 catalytic subunit alpha)
- MTCH1 (mitochondrial carrier 1)
- RPL17P9 (ribosomal protein L17 pseudogene 9)
- MAP1B (microtubule associated protein 1B)
- BEX3 (brain expressed X-linked 3)
- GDI1 (GDP dissociation inhibitor 1)
- RTN1 (reticulon 1)
- TUBA1A (tubulin alpha 1a)
- EEF1A2 (eukaryotic translation elongation factor 1 alpha 2)
- VSNL1 (visinin like 1)
- GLUL (glutamate-ammonia ligase)
- PEBP1 (phosphatidylethanolamine binding protein 1)
- MBP (myelin basic protein)
- OAZ1 (ornithine decarboxylase antizyme 1)
- ARL6IP1 (ARL6 interacting reticulophagy regulator 1)
- CAMK2N1 (calcium/calmodulin dependent protein kinase II inhibitor 1)
- UCHL1 (ubiquitin C-terminal hydrolase L1)
- NEFL (neurofilament light chain)
- NRGN (neurogranin)
- RPL37 (ribosomal protein L37)
- ATP1A2 (ATPase Na+/K+ transporting subunit alpha 2)
- DPYSL2 (dihydropyrimidinase like 2)
- RAC1 (Rac family small GTPase 1)
- PLP1 (proteolipid protein 1)
- RPL39 (ribosomal protein L39)
- RPL34 (ribosomal protein L34)
- RPL32 (ribosomal protein L32)
- UBC (ubiquitin C)
- UBB (ubiquitin B)
- RPL8 (ribosomal protein L8)
- RPL9 (ribosomal protein L9)
- ITM2C (integral membrane protein 2C)
- QDPR (quinoid dihydropteridine reductase)
- FTH1 (ferritin heavy chain 1)
- B2M (beta-2-microglobulin)
- PSAP (prosaposin)
- PRKACB (protein kinase cAMP-activated catalytic subunit beta)
- ATP5F1A (ATP synthase F1 subunit alpha)
- APOD (apolipoprotein D)
- CHN1 (chimerin 1)
- PRNP (prion protein (Kanno blood group))
- TMSB10 (thymosin beta 10)
- RPL30 (ribosomal protein L30)
